# Oxytocin signaling pathway

Organism: Mus musculus
Source: miEAA, KEGG mature

microRNAs (236):
mmu-miR-106a-5p, mmu-miR-466p-3p, mmu-miR-5626-3p, mmu-miR-466l-5p, mmu-miR-292a-5p, mmu-miR-669c-3p, mmu-miR-342-3p, mmu-miR-3470b, mmu-miR-134-5p, mmu-miR-122-5p, mmu-miR-93-5p, mmu-miR-10b-5p, mmu-miR-466b-3p, mmu-miR-450b-5p, mmu-miR-302b-3p, mmu-miR-362-5p, mmu-miR-467a-5p, mmu-miR-301b-3p, mmu-miR-33-5p, mmu-miR-3065-5p, mmu-miR-5113, mmu-miR-875-5p, mmu-miR-541-5p, mmu-miR-207, mmu-miR-1896,
mmu-miR-378a-3p, mmu-miR-669b-5p, mmu-miR-467b-5p, mmu-miR-692, mmu-miR-17-5p, mmu-miR-669o-3p, mmu-miR-3089-5p, mmu-miR-1258-5p, mmu-miR-31-5p, mmu-miR-16-5p, mmu-miR-324-3p, mmu-miR-7b-5p, mmu-miR-1971, mmu-miR-466f-3p, mmu-miR-495-3p, mmu-miR-148a-3p, mmu-miR-488-3p, mmu-miR-344e-3p, mmu-miR-3086-3p, mmu-miR-297b-5p, mmu-miR-185-5p, mmu-miR-362-3p, mmu-miR-343, mmu-miR-219a-5p, mmu-miR-669f-3p,
mmu-miR-190a-5p, mmu-miR-3098-3p, mmu-miR-672-3p, mmu-miR-205-5p, mmu-miR-451a, mmu-miR-20b-5p, mmu-miR-9-5p, mmu-miR-467f, mmu-miR-1898, mmu-miR-466k, mmu-miR-3473a, mmu-miR-1927, mmu-miR-6998-3p, mmu-miR-26b-5p, mmu-miR-1964-5p, mmu-miR-1981-5p, mmu-miR-19b-3p, mmu-miR-30b-5p, mmu-miR-155-5p, mmu-miR-466d-3p, mmu-miR-363-5p, mmu-miR-466m-5p, mmu-miR-200c-3p, mmu-miR-466a-3p, mmu-miR-106b-5p,
mmu-miR-1897-5p, mmu-miR-34b-5p, mmu-miR-291b-3p, mmu-miR-302d-3p, mmu-miR-3964, mmu-miR-146b-5p, mmu-miR-295-3p, mmu-miR-346-5p, mmu-miR-1198-5p, mmu-miR-466e-3p, mmu-miR-449a-5p, mmu-miR-143-3p, mmu-miR-297b-3p, mmu-miR-146a-5p, mmu-miR-466i-5p, mmu-miR-683, mmu-miR-3473c, mmu-miR-124-3p, mmu-miR-499-5p, mmu-miR-30d-5p, mmu-miR-7a-1-3p, mmu-miR-466j, mmu-miR-292a-3p, mmu-miR-669m-3p, mmu-miR-187-3p,
mmu-miR-145a-5p, mmu-miR-3078-5p, mmu-miR-3093-3p, mmu-miR-674-5p, mmu-miR-129-5p, mmu-miR-466a-5p, mmu-miR-804, mmu-miR-741-3p, mmu-miR-5101, mmu-miR-223-3p, mmu-miR-129-2-3p, mmu-miR-182-5p, mmu-miR-669a-3-3p, mmu-miR-592-5p, mmu-miR-1894-5p, mmu-miR-758-3p, mmu-miR-335-3p, mmu-miR-297a-5p, mmu-miR-466m-3p, mmu-miR-509-5p, mmu-miR-467g, mmu-miR-1943-5p, mmu-miR-298-5p, mmu-miR-1187, mmu-miR-297c-5p,
mmu-miR-582-5p, mmu-miR-153-3p, mmu-miR-152-3p, mmu-miR-136-5p, mmu-miR-3088-3p, mmu-miR-30e-5p, mmu-miR-140-5p, mmu-miR-327, mmu-miR-27b-3p, mmu-miR-125b-5p, mmu-miR-466p-5p, mmu-miR-7018-5p, mmu-miR-694, mmu-miR-466o-3p, mmu-miR-7025-5p, mmu-miR-466i-3p, mmu-miR-1954, mmu-miR-467c-5p, mmu-miR-712-5p, mmu-miR-494-3p, mmu-miR-511-3p, mmu-miR-208a-3p, mmu-miR-466e-5p, mmu-miR-344d-3p, mmu-miR-144-3p,
mmu-miR-335-5p, mmu-miR-7220-5p, mmu-miR-467d-5p, mmu-miR-3473d, mmu-miR-3087-3p, mmu-miR-146a-3p, mmu-miR-686, mmu-miR-1b-5p, mmu-miR-3057-3p, mmu-miR-101b-3p, mmu-miR-377-3p, mmu-miR-5127, mmu-miR-466q, mmu-miR-1199-5p, mmu-miR-743b-5p, mmu-miR-3110-5p, mmu-miR-181a-5p, mmu-miR-302a-3p, mmu-miR-148b-3p, mmu-miR-3090-3p, mmu-miR-290a-3p, mmu-miR-669a-3p, mmu-miR-105, mmu-miR-329-3p, mmu-miR-129-1-3p,
mmu-miR-26a-5p, mmu-miR-669m-5p, mmu-miR-294-3p, mmu-miR-410-3p, mmu-miR-717, mmu-miR-574-5p, mmu-miR-882, mmu-miR-466d-5p, mmu-miR-3085-3p, mmu-miR-133a-3p, mmu-let-7b-5p, mmu-miR-142a-3p, mmu-miR-125a-3p, mmu-miR-384-5p, mmu-miR-101a-3p, mmu-miR-24-3p, mmu-miR-466c-3p, mmu-miR-3097-3p, mmu-miR-34a-5p, mmu-miR-1a-3p, mmu-miR-125a-5p, mmu-miR-30a-5p, mmu-miR-138-5p, mmu-miR-3072-3p, mmu-miR-433-3p,
mmu-miR-200b-3p, mmu-miR-466n-3p, mmu-miR-150-5p, mmu-miR-1193-3p, mmu-miR-669n, mmu-miR-1191a, mmu-miR-5121, mmu-miR-876-5p, mmu-miR-20a-5p, mmu-miR-291a-3p, mmu-miR-709, mmu-miR-15a-5p, mmu-miR-149-5p, mmu-miR-669g, mmu-miR-125b-2-3p, mmu-miR-883b-5p, mmu-miR-195a-5p, mmu-miR-203-3p, mmu-miR-3069-3p, mmu-miR-466n-5p, mmu-miR-208b-3p, mmu-miR-5125, mmu-miR-3064-5p, mmu-miR-425-5p, mmu-miR-290a-5p,
mmu-miR-1192, mmu-miR-7a-2-3p, mmu-miR-323-3p, mmu-miR-3095-3p, mmu-miR-3470a, mmu-miR-126a-5p, mmu-miR-30c-5p, mmu-miR-350-3p, mmu-miR-1960, mmu-miR-340-5p, mmu-miR-466h-5p
